Disease: Eyelid Xanthoma
Species: Homo sapiens
Database: DisGeNET, all sources
UMLS: C0155210
Class: Disease or Syndrome

Score 0.1 to 0.3 (12):
APOB, APOE, LDLR, APOA2, CYP27A1, EPHX2, G6PC1, SLC37A4, GHR, GPC1, TTPA, PPP1R17

Score below 0.1, mostly text-mined (7):
CEACAM5 PTGS1 CD163 HDL3 JPH3 ABCG5 ABCG8
